# phosphate ion transport

Organism: Candida albicans SC5314
Source: Gene Ontology annotations
Aspect: biological process
Evidence codes: IBA biological aspect of ancestor; IMP mutant phenotype; ISS sequence or structural similarity; NAS non-traceable author statement

The directed movement of phosphate ions into, out of or within a cell, or between cells, by means of some agent such as a transporter or pore.

Genes annotated directly (10):
- GIT1 (Git1p): acts upstream of or within, ISS PMID:19055746
- GIT2 (Git2p): acts upstream of or within, ISS PMID:19055746
- GIT3 (Git3p): acts upstream of or within, ISS PMID:19055746
- GIT4 (Git4p): acts upstream of or within, ISS PMID:19055746
- MIR1 (Mir1p): acts upstream of or within, NAS PMID:12384344
- PHO84 (phosphate transporter): acts upstream of or within, IMP PMID:28566496; NAS PMID:12397174; IMP PMID:37843297; ISS PMID:19055746
- PHO87 (SPX domain-containing inorganic phosphate transporter): involved in, IBA
- PHO89 (Pho89p): acts upstream of or within, NAS PMID:12397174
- PHO91 (Pho91p): involved in, IBA
- SYG1 (Syg1p): involved in, IBA

Further genes annotated to more specific terms (2):
- CAALFM_C209590CA (Cu/Pi carrier)
- CAALFM_C603390WA (uncharacterized protein)

Identifier: GO:0006817
Parent terms: is a inorganic anion transport
Child terms with annotated genes: phosphate ion transmembrane transport (4)
